Organism: Homo sapiens
Source: Harmonizome dataset GAD Gene-Disease Associations
Set type: disease
Association: gene-disease associations curated from genetic association studies
Measurement: genetic association by data aggregation from genome-wide association and other genetic association studies

Genes (7):
- CRP (C-reactive protein)
- IL10 (interleukin 10)
- IL18 (interleukin 18)
- IL1B (interleukin 1 beta)
- LTA (lymphotoxin alpha)
- LTB (lymphotoxin beta)
- TNF (tumor necrosis factor)

Gene set: brain ischemia; coronary artery disease; intracranial arteriosclerosis; myocardial infarction; stroke; vasculitis
disease cluster belonging to disease group cardiovascular (Genetic Association Database)
